# pyoderma gangrenosum

Organism: Xenopus tropicalis
Source: Alliance of Genome Resources disease annotations
Evidence codes: IEA electronic annotation

An idiopathic, rapidly evolving, and severely debilitating disease occurring most commonly in association with chronic ulcerative colitis. It is characterized by the presence of boggy, purplish ulcers with undermined borders, appearing mostly on the legs. The majority of cases are in people between 40 and 60 years old. Its etiology is unknown.

Associated genes (2):
- mmp2 (matrix metallopeptidase 2): marker via orthology, IEA based on MMP2 (Hsa)
- mmp9.2 (matrix metallopeptidase 9 gene 2): marker via orthology, IEA based on MMP9 (Hsa)

Further genes annotated to more specific terms (1):
pstpip1

Identifier: DOID:8553
Parent terms: is a pyoderma; is a chronic ulcer of skin; is a vascular skin disease
Child terms with annotated genes: PAPA syndrome (1)
